Organism: Homo sapiens
Source: Alliance of Genome Resources disease annotations
Evidence codes: IAGP association of genotype and phenotype

Associated genes (1):
- RSPH3 (radial spoke head 3): implicated, IAGP

Disease: primary ciliary dyskinesia 32
A primary ciliary dyskinesia that is characterized by autosomal recessive inheritance with near absence of radial spokes, respiratory distress in term neonates, impaired mucociliary clearance, chronic respiratory infections, bronchiectasis, and infertility and has material basis in homozygous or compound heterozygous mutation in the RSPH3 gene on chromosome 6q25.
Identifier: DOID:0110603
Synonyms: CILD32; CILIARY DYSKINESIA, PRIMARY, 32, WITHOUT SITUS INVERSUS
Parent terms: is a primary ciliary dyskinesia
